histidine decarboxylase activity
Macaca mulatta, Gene Ontology annotations

Catalysis of the reaction: L-histidine = histamine + CO2.

Identifier: GO:0004398
Parent terms: is a carboxy-lyase activity
Aspect: molecular function
Evidence codes: IBA biological aspect of ancestor; IEA electronic annotation

Genes annotated directly (1):
- HDC (histidine decarboxylase): enables, IBA; IEA
